Gene set: rdh12
Species: Homo sapiens
Database: Harmonizome dataset GeneRIF Biological Term Annotations
Description: retinol dehydrogenase 12 (all-trans/9-cis/11-cis). The protein encoded by this gene is an NADPH-dependent retinal reductase whose highest activity is toward 9-cis and all-trans-retinol. The encoded enzyme also plays a role in the metabolism of short-chain aldehydes but does not exhibit steroid dehydrogenase activity. Defects in this gene are a cause of Leber congenital amaurosis type 3 (LCA3). [provided by RefSeq, Jul 2008] (NCBI Entrez Gene Database, 145226)
Set type: biological term
Association: gene-biological term associations from literature-supported statements describing functions of genes
Measurement: association by literature curation

Genes (4):
- RPE65 (retinoid isomerohydrolase RPE65)
- TGFBR2 (transforming growth factor beta receptor 2)
- RDH12 (retinol dehydrogenase 12)
- AIPL1 (AIP like 1 HSP90 co-chaperone)
